Phenotype: increased erythrocyte aggregation
Species: Mus musculus
Database: Mouse Genome Informatics, Mammalian Phenotype annotations of single-gene genotypes
Description: increase in the ability of an erythrocyte to adhere to one or more other erythrocytes via adhesion molecules
Identifier: MP:0020455
Synonyms: elevated erythrocyte aggregation; increased RBC aggregation; increased red blood cell aggregation
Parent terms: is a increased cell adhesion; is a abnormal erythrocyte aggregation

Genes whose perturbation gives this phenotype (1):
- Cd24a (CD24a antigen): Cd24a<tm1Pjln>/Cd24a<tm1Pjln> PMID:9028339
